Phenotype: embryonic/larval cell body glial cell
Species: Drosophila melanogaster
Database: FlyBase phenotype annotations (phenotypic class, or the anatomical structure affected)
Description: Glial cell located among neuronal cell bodies in the cell body rind of the embryonic/larval central nervous system.
Identifier: FBbt:00001298
Synonyms: embryonic/larval cortex glial cell; larval CBG
Parent terms: is a cell body glial cell; is a embryonic/larval lateral glial cell; part of cell body rind of larval central nervous system
Child terms with annotated genes: larval VNC cell body glial cell (4)

Genes whose perturbation gives this phenotype (3):
- Manf (Mesencephalic astrocyte-derived neurotrophic factor): Manf<Δ96> (embryonic stage 17, maternal effect) PMID:19164766
- mira (miranda): mira<ZZ176> PMID:11641232
- spz3 (spatzle 3): spz3<EY06670> (first instar larval stage) PMID:29138279

Further genes annotated to more specific terms (4):
- Dr (Drop)
- pros (prospero)
- repo (reversed polarity)
- sim (single-minded)
